# AP-2 adaptor complex

Organism: Aspergillus nidulans FGSC A4
Source: Gene Ontology annotations
Aspect: cellular component
Evidence codes: IBA biological aspect of ancestor; IEA electronic annotation

A heterotetrameric AP-type membrane coat adaptor complex that consists of alpha, beta2, mu2 and sigma2 subunits, and links clathrin to the membrane surface of a vesicle, and the cargo receptors during receptor/clathrin mediated endocytosis. Vesicles with AP-2-containing coats are normally found primarily near the plasma membrane, on endocytic vesicles. In at least humans, the AP-2 complex can be heterogeneric due to the existence of multiple subunit isoforms encoded by different alpha genes (alphaA and alphaC).

Genes annotated directly (3):
- ANIA_07016 (AP-2 complex subunit alpha): part of, IBA; IEA
- ANIA_07741 (AP-2 complex subunit mu): part of, IBA
- aps2: part of, IEA

Identifier: GO:0030122
Synonyms: HA2; HA2 clathrin adaptor
Parent terms: is a clathrin adaptor complex; is a plasma membrane protein complex; part of clathrin coat of endocytic vesicle; part of clathrin coat of coated pit
